Organism: Rattus norvegicus
Source: Rat Genome Database disease ontology annotations
Evidence codes: ISO sequence orthology

Genes annotated directly (1):
- Rorb (RAR-related orphan receptor B): ISO from ClinVar PMID:16199547 | susceptibility, ISO from OMIM

Disease: Idiopathic Generalized Epilepsy 15
An idiopathic generalized epilepsy that has material basis in heterozygous mutation in the RORB on chromosome 9q21.13.
Identifier: DOID:9009307
Synonyms: EIG15; RORB-RELATED CONDITION
Parent terms: is a Idiopathic Generalized Epilepsy
